Structure: cone retinal bipolar cell
Species: Danio rerio
Database: Alliance of Genome Resources curated wild-type expression
Description: A bipolar neuron found in the retina and having connections with cone photoreceptor cells and neurons in the inner plexiform layer.
Identifier: ZFA:0009322
Synonyms: cone retinal bipolar cells
Parent terms: is a retinal bipolar neuron
Aspect: zebrafish anatomy

Genes expressed here (1):
- nup62l (nucleoporin 62 like): (Larval:Day 4, RNA in situ) PMID:25605329; (Larval:Protruding-mouth, RNA in situ) PMID:25605329
